Organism: Homo sapiens
Source: Harmonizome dataset ENCODE Transcription Factor Targets (part 3 of 3)
Set type: transcription factor
Association: target gene-transcription factor associations by binding of transcription factor near transcription start site of gene
Measurement: transcription factor DNA-binding by ChIP-seq

Genes, continued:
RBM22, RBM23, RBM25, RBM26, RBM26-AS1, RBM27, RBM28, RBM3, RBM34, RBM38, RBM39, RBM4, RBM42, RBM43, RBM45, RBM47, RBM4B, RBM5, RBM6, RBM7, RBMX, RBMXL1, RBP5, RBPJ, RBSN,
RBX1, RC3H2, RCC1, RCC2, RCCD1, RCE1, RCHY1, RCOR1, RCOR3, RCSD1, RDH10, RDH11, RDX, REC8, RECQL, RECQL5, REEP2, REL, RELA, RELB, RELT, REPIN1, RESF1, RETREG2, RETREG3,
RETSAT, REV1, REV3L, REX1BD, REXO1, REXO4, RFC1, RFC2, RFC3, RFC4, RFFL, RFK, RFT1, RFTN1, RFWD3, RFX1, RFX3, RFX5, RFXANK, RGL1, RGL2, RGS1, RGS10, RGS14, RGS16,
RGS5, RGS6, RHBDD1, RHBDD3, RHBDL1, RHEBL1, RHEX, RHOA, RHOC, RHOF, RHOG, RHOH, RHOQ, RHOT2, RHOV, RIBC1, RIC1, RIC8A, RIF1, RILP, RILPL2, RIMOC1, RIN1, RINL, RINT1,
RIOK1, RIOK2, RIOK3, RIOX1, RIOX2, RIPK2, RIT1, RITA1, RLF, RLIG1, RLIM, RMC1, RMDN1, RMDN3, RMI1, RMI2, RMND1, RMND5B, RMP64, RMRP, RNASE4, RNASE6, RNASEH1, RNASEH2C, RNASEK,
RNASEK-C17orf49, RNASET2, RND1, RNF115, RNF121, RNF123, RNF126, RNF13, RNF135, RNF138, RNF139, RNF141, RNF146, RNF149, RNF151, RNF167, RNF168, RNF181, RNF187, RNF19A, RNF19B, RNF213, RNF216, RNF25, RNF31,
RNF32, RNF32-DT, RNF34, RNF38, RNF4, RNF41, RNF43, RNF44, RNF7, RNFT1, RNGTT, RNH1, RNLS, RNMT, RNPC3, RNPS1, RNU11, RNU12, RNU4ATAC, RO60, ROGDI, ROMO1, ROPN1L, RPA1, RPA2,
RPAP1, RPAP3, RPF1, RPF2, RPIA, RPL10, RPL10A, RPL11, RPL12, RPL13, RPL13A, RPL13AP5, RPL14, RPL15, RPL17, RPL17-C18orf32, RPL18, RPL18A, RPL19, RPL21, RPL21P28, RPL22, RPL22L1, RPL23, RPL23A,
RPL24, RPL26, RPL26L1, RPL27, RPL27A, RPL28, RPL29, RPL3, RPL31, RPL32, RPL32P3, RPL34, RPL35, RPL35A, RPL36, RPL36A, RPL36A-HNRNPH2, RPL36AL, RPL37, RPL37A, RPL38, RPL39, RPL4, RPL41, RPL5,
RPL6, RPL7, RPL7A, RPL7L1, RPL8, RPL9, RPLP0, RPLP1, RPLP2, RPN1, RPN2, RPP14, RPP25L, RPP38, RPP38-DT, RPP40, RPPH1, RPRD1A, RPRD1B, RPRD2, RPS10, RPS10-NUDT3, RPS11, RPS12, RPS13,
RPS14, RPS15, RPS15A, RPS16, RPS19, RPS19BP1, RPS2, RPS20, RPS21, RPS23, RPS24, RPS25, RPS26, RPS27, RPS27A, RPS27L, RPS28, RPS29, RPS2P32, RPS3, RPS3A, RPS4X, RPS5, RPS6, RPS6KA3,
RPS6KB1, RPS6KB2, RPS7, RPS8, RPS9, RPSA, RPTOR, RPUSD2, RPUSD4, RRAGA, RRAS, RREB1, RRM1, RRM2, RRM2B, RRP1, RRP15, RRP1B, RRP36, RRP7BP, RRP8, RRP9, RRS1, RSAD1, RSBN1,
RSF1, RSKR, RSL1D1, RSL24D1, RSPH3, RSPH6A, RSRC1, RSRC2, RSRP1, RTEL1, RTEL1-TNFRSF6B, RTF2, RTL10, RTN4, RTTN, RUBCN, RUBCNL, RUFY1, RUNX1, RUNX3, RUSC1, RUSC1-AS1, RUVBL1, RUVBL2, RWDD1,
RWDD3, RXFP4, RXYLT1, S100A13, S100PBP, S1PR1, S1PR2, S1PR4, SAC3D1, SACK1D, SACK1E, SACM1L, SAE1, SAFB, SAFB2, SAMD1, SAMD10, SAMD4B, SAMHD1, SAP18, SAP30, SAP30BP, SAP30L, SAR1A, SAR1B,
SARM1, SARNP, SARS1, SARS2, SART1, SART3, SASH3, SAT1, SAV1, SBDS, SCAF1, SCAF11, SCAF8, SCAI, SCAMP1, SCAMP3, SCAMP4, SCAND1, SCARB1, SCARF1, SCARNA16, SCARNA2, SCFD1, SCFD2, SCIMP,
SCN4A, SCN5A, SCNM1, SCO2, SCRIB, SCRN2, SCYL3, SDAD1, SDC1, SDCBP, SDCCAG8, SDE2, SDF2, SDF4, SDHAF2, SDHAF3, SDHAP3, SDHD, SDR39U1, SEC11A, SEC11C, SEC13, SEC14L1, SEC14L5, SEC16A,
SEC22A, SEC22B, SEC22C, SEC23B, SEC23IP, SEC24A, SEC24C, SEC31A, SEC61A1, SEC61A2, SEC61B, SEC61G, SEC62, SECISBP2, SECISBP2L, SEH1L, SELENOF, SELENOH, SELENOI, SELENOK, SELENOO, SELENOT, SELPLG, SEMA3B, SEMA4C,
SEMA6A, SEMA7A, SENP1, SENP2, SENP3, SENP3-EIF4A1, SENP5, SENP6, SEPHS2, SEPSECS, SEPTIN1, SEPTIN11, SEPTIN2, SEPTIN7, SEPTIN7P2, SEPTIN9, SERBP1, SERF2, SERF2-C15ORF63, SERGEF, SERHL2, SERINC1, SERINC3, SERINC4, SERP1,
SERPINB8, SERPINH1, SERPINI1, SERTAD1, SERTAD2, SERTAD3, SESN1, SESN3, SET, SETBP1, SETD1A, SETD1B, SETD2, SETD4, SETD5, SETD6, SETD9, SETDB1, SETDB2, SETMAR, SETX, SF1, SF3A1, SF3A2, SF3A3,
SF3B1, SF3B2, SF3B3, SF3B4, SF3B5, SF3B6, SFI1, SFMBT2, SFN, SFPQ, SFR1, SFT2D1, SFT2D2, SFT2D3, SFXN2, SFXN4, SFXN5, SGF29, SGO1, SGO2, SGPP2, SGSH, SGSM2, SGSM3, SGTA,
SH2B1, SH2B3, SH2D2A, SH2D4B, SH3BGRL3, SH3BP1, SH3BP5L, SH3GL1, SH3GLB1, SH3KBP1, SH3RF1, SHANK3, SHARPIN, SHC1, SHF, SHFL, SHISA8, SHLD2, SHMT2, SHOC2, SHPK, SHQ1, SHROOM1, SIAH2, SIDT1,
SIGLEC10, SIGLEC5, SIGMAR1, SIK2, SIK3, SIN3A, SINHCAF, SIPA1, SIPA1L3, SIRAL1, SIRT1, SIRT3, SIRT5, SIRT7, SIT1, SIX5, SKA2, SKA3, SKAP2, SKIC3, SKIDA1, SKIL, SKP1, SLAIN1, SLAMF6,
SLAMF7, SLBP, SLC10A7, SLC11A2, SLC12A2, SLC12A4, SLC12A6, SLC15A3, SLC15A4, SLC16A1, SLC16A13, SLC16A14, SLC16A6, SLC17A5, SLC18B1, SLC1A1, SLC1A4, SLC20A1, SLC22A20P, SLC23A1, SLC25A10, SLC25A11, SLC25A13, SLC25A16, SLC25A19,
SLC25A22, SLC25A23, SLC25A25, SLC25A28, SLC25A3, SLC25A32, SLC25A33, SLC25A36, SLC25A38, SLC25A39, SLC25A4, SLC25A40, SLC25A42, SLC25A45, SLC25A46, SLC25A5, SLC25A5-AS1, SLC25A51, SLC25A6, SLC26A11, SLC26A2, SLC26A6, SLC27A3, SLC27A5, SLC2A1,
SLC2A5, SLC30A6, SLC31A1, SLC33A1, SLC33A2, SLC35A1, SLC35A2, SLC35A3, SLC35A4, SLC35A5, SLC35B1, SLC35B2, SLC35B3, SLC35E1, SLC35E3, SLC35F2, SLC35F5, SLC35F6, SLC35G1, SLC35H1, SLC36A1, SLC37A4, SLC38A1, SLC38A10, SLC38A2,
SLC38A6, SLC39A1, SLC39A10, SLC39A13, SLC39A3, SLC39A6, SLC39A8, SLC39A9, SLC3A2, SLC43A3, SLC44A1, SLC44A2, SLC45A2, SLC49A4, SLC4A1AP, SLC50A1, SLC5A3, SLC5A6, SLC60A2, SLC67A2, SLC6A16, SLC6A20, SLC6A6, SLC71A1, SLC75A1,
SLC7A1, SLC7A5, SLC7A5P2, SLC7A6OS, SLC9A1, SLC9A3-OT1, SLC9A5, SLC9A8, SLC9B1, SLC9D1, SLF1, SLF2, SLFN12L, SLFN13, SLFNL1, SLIRP, SLMAP, SLTM, SLU7, SLX4IP, SLX9, SMAD1, SMAD4, SMAP1, SMAP2,
SMARCA2, SMARCA4, SMARCA5, SMARCAD1, SMARCAL1, SMARCC1, SMARCC2, SMARCD2, SMARCE1, SMC1A, SMC2, SMC3, SMC4, SMCHD1, SMCR8, SMDT1, SMG1, SMG5, SMG7, SMG7-AS1, SMG8, SMG9, SMIM12, SMIM14, SMIM15,
SMIM20, SMIM26, SMIM29, SMIM7, SMPD1, SMPD4, SMYD4, SNAP29, SNAP47, SNAPC3, SNAPC4, SNAPC5, SNAPIN, SND1, SNF8, SNHG1, SNHG11, SNHG12, SNHG15, SNHG20, SNHG29, SNHG3, SNHG32, SNHG4, SNHG5,
SNHG6, SNHG7, SNHG8, SNHG9, SNN, SNORA1, SNORA10, SNORA13, SNORA14B, SNORA16A, SNORA17A, SNORA17B, SNORA18, SNORA20, SNORA21, SNORA24, SNORA25, SNORA26, SNORA27, SNORA31, SNORA32, SNORA37, SNORA3A, SNORA4, SNORA40,
SNORA44, SNORA48, SNORA50C, SNORA52, SNORA57, SNORA6, SNORA61, SNORA63, SNORA64, SNORA65, SNORA67, SNORA68, SNORA70, SNORA71A, SNORA71B, SNORA71D, SNORA71E, SNORA72, SNORA78, SNORA7A, SNORA8, SNORA80B, SNORA81, SNORA84, SNORA9,
SNORD10, SNORD101, SNORD102, SNORD104, SNORD105, SNORD105B, SNORD110, SNORD12, SNORD12B, SNORD12C, SNORD139, SNORD15A, SNORD15B, SNORD16, SNORD17, SNORD18A, SNORD18B, SNORD1A, SNORD1B, SNORD1C, SNORD2, SNORD21, SNORD22, SNORD24, SNORD25,
SNORD26, SNORD27, SNORD28, SNORD29, SNORD30, SNORD31, SNORD32A, SNORD33, SNORD34, SNORD35A, SNORD35B, SNORD36B, SNORD37, SNORD38A, SNORD38B, SNORD42A, SNORD42B, SNORD43, SNORD44, SNORD45A, SNORD45B, SNORD45C, SNORD46, SNORD47, SNORD48,
SNORD49A, SNORD49B, SNORD4A, SNORD4B, SNORD5, SNORD50A, SNORD50B, SNORD51, SNORD52, SNORD54, SNORD55, SNORD56B, SNORD57, SNORD58A, SNORD58B, SNORD58C, SNORD59A, SNORD6, SNORD60, SNORD61, SNORD65, SNORD68, SNORD72, SNORD73A, SNORD74,
SNORD75, SNORD76, SNORD77, SNORD81, SNORD82, SNORD83A, SNORD83B, SNORD88A, SNORD88B, SNORD88C, SNORD89, SNORD93, SNORD95, SNORD96A, SNORD99, SNRNP200, SNRNP25, SNRNP27, SNRNP35, SNRNP70, SNRPA, SNRPA1, SNRPB, SNRPC, SNRPD1,
SNRPD2, SNRPD3, SNRPE, SNRPG, SNTB2, SNU13, SNUPN, SNX1, SNX14, SNX16, SNX17, SNX19, SNX21, SNX29, SNX3, SNX30, SNX5, SNX9, SOCS1, SOCS5, SOD2, SON, SORL1, SOWAHD, SOX12,
SOX15, SOX4, SOX9, SP1, SP100, SP140, SP3, SP4, SPACA5, SPAG1, SPAG16, SPAG5, SPAG5-AS1, SPAG7, SPAG8, SPAG9, SPAST, SPATA2, SPATA24, SPATA2L, SPATA32, SPATA33, SPATA4, SPATA6L, SPATC1,
SPATS2, SPCS2, SPDEF, SPDYA, SPEF1, SPEN, SPEN-AS1, SPG11, SPG21, SPHK2, SPI1, SPIB, SPICE1, SPN, SPNS1, SPON2, SPOP, SPOUT1, SPPL2A, SPPL2B, SPRED2, SPRN, SPRTN, SPRYD4, SPSB2,
SPTBN4, SPTBN5, SPTLC1, SPTY2D1, SQOR, SRA1, SRCAP, SRD5A1, SREBF1, SREBF2, SREK1, SRF, SRFBP1, SRGAP1, SRGN, SRP14, SRP19, SRP54, SRP68, SRP9, SRPK1, SRRD, SRRM1, SRRM2, SRRM3,
SRRT, SRSF1, SRSF10, SRSF11, SRSF2, SRSF3, SRSF4, SRSF5, SRSF6, SRSF7, SRSF8, SRSF9, SS18, SSB, SSBP1, SSBP2, SSBP3, SSH1, SSH2, SSNA1, SSR1, SSR3, SSU72, ST13, ST3GAL2,
ST3GAL3, ST3GAL5, ST3GAL6, ST6GAL1, ST6GALNAC3, ST6GALNAC6, ST7-AS1, ST7L, ST8SIA4, STAG1, STAG3L4, STAM, STAM2, STAMBPL1, STAP1, STARD10, STARD3NL, STARD4, STARD7, STAT1, STAT3, STAT4, STAT5A, STAT5B, STAT6,
STAU2, STIL, STIM1, STIM2, STING1, STIP1, STK11IP, STK16, STK17A, STK17B, STK3, STK36, STK38L, STK4, STK40, STMP1, STN1, STOM, STOML2, STPG4, STRADA, STRADB, STRAP, STRN, STT3A,
STT3B, STUB1, STX10, STX11, STX16, STX16-NPEPL1, STX18, STX4, STX6, STX7, STXBP3, STXBP4, STXBP5, STYK1, STYX, STYXL1, SUB1, SUCLG2, SUDS3, SUGCT, SUGP1, SUGP2, SUGT1, SUGT1P3, SUMF1,
SUMF2, SUMO1, SUMO2, SUOX, SUPT16H, SUPT20H, SUPT4H1, SUPT5H, SUPT6H, SUPT7L, SUPV3L1, SURF6, SUSD3, SVIP, SWSAP1, SYCE2, SYCP2, SYF2, SYNCRIP, SYNGAP1, SYNGR2, SYNRG, SYP, SYPL1, SYT5,
SYTL1, SYTL3, SYVN1, SZRD1, TAB1, TAB2, TACC3, TACO1, TACSTD2, TADA1, TADA2A, TADA3, TAF10, TAF11, TAF12, TAF13, TAF15, TAF1D, TAF2, TAF3, TAF5, TAF5L, TAF6, TAF6L, TAF7,
TAF8, TAF9, TAGAP, TAGLN2, TAMM41, TANGO6, TANK, TAOK1, TAOK2, TAPBPL, TARBP1, TARBP2, TARDBP, TARS1, TARS2, TARS3, TAS1R1, TAS1R3, TASL, TASOR, TATDN1, TATDN3, TAX1BP1, TAX1BP3, TBC1D1,
TBC1D10B, TBC1D13, TBC1D14, TBC1D15, TBC1D17, TBC1D19, TBC1D22A, TBC1D22B, TBC1D23, TBC1D25, TBC1D30, TBC1D32, TBC1D4, TBC1D5, TBCA, TBCB, TBCC, TBCK, TBK1, TBL1X, TBL3, TBPL1, TBX6, TCAF1, TCAIM,
TCAP, TCEA1, TCEA2, TCF12, TCF25, TCF3, TCF7, TCIRG1, TCL1A, TCP1, TCP10L, TCTA, TCTN1, TCTN3, TDG, TDP2, TDRD3, TDRD7, TEC, TECR, TEDC1, TEFM, TEKTIP1, TEN1, TEN1-CDK3,
TENT4A, TENT4B, TEPSIN, TERC, TERF2, TERF2IP, TES, TESK1, TESPA1, TET2, TEX10, TEX14, TEX2, TEX264, TFAM, TFAP4, TFB1M, TFB2M, TFCP2, TFDP1, TFEB, TFG, TFPT, TFRC, TGDS,
TGFB1, TGIF2, TGIF2-RAB5IF, TGOLN2, TGS1, THADA, THAP1, THAP2, THAP3, THAP5, THAP6, THAP7, THAP7-AS1, THAP8, THAP9, THEM4, THG1L, THNSL1, THOC1, THOC2, THOC5, THOC7, THOP1, THRA, THRAP3,
THSD1P1, THUMPD1, THUMPD2, THUMPD3, TIA1, TIAL1, TICAM1, TICAM2, TIFA, TIGAR, TIGD1, TIGD3, TIGD4, TIGD5, TIGD6, TIMELESS, TIMM10, TIMM10B, TIMM13, TIMM17A, TIMM17B, TIMM21, TIMM22, TIMM29, TIMM44,
TIMM50, TIMM8A, TIMM8B, TIMM9, TIMMDC1, TIMP1, TINF2, TIPARP, TIPARP-AS1, TIPE1, TIPE2, TIPIN, TK1, TLCD1, TLE3, TLE4, TLL2, TLN1, TLNRD1, TLR1, TLR10, TLR6, TLR9, TM2D1, TM2D3,
TM7SF2, TM7SF3, TM9SF1, TM9SF2, TM9SF4, TMA16, TMA7, TMBIM1, TMBIM4, TMBIM6, TMC6, TMC8, TMCO1, TMCO6, TMED1, TMED2, TMED4, TMED5, TMED9, TMEM101, TMEM106A, TMEM109, TMEM115, TMEM116, TMEM117,
TMEM120B, TMEM123, TMEM126A, TMEM126B, TMEM127, TMEM128, TMEM129, TMEM131, TMEM131L, TMEM132A, TMEM134, TMEM135, TMEM138, TMEM141, TMEM147, TMEM14B, TMEM14C, TMEM150A, TMEM154, TMEM156, TMEM167A, TMEM167B, TMEM168, TMEM17, TMEM170A,
TMEM175, TMEM179B, TMEM18, TMEM183A, TMEM183BP, TMEM184C, TMEM185B, TMEM187, TMEM198B, TMEM203, TMEM208, TMEM209, TMEM217, TMEM222, TMEM223, TMEM230, TMEM237, TMEM238, TMEM242, TMEM243, TMEM248, TMEM250, TMEM255A, TMEM258, TMEM259,
TMEM260, TMEM267, TMEM268, TMEM277P, TMEM33, TMEM38A, TMEM39A, TMEM39B, TMEM41A, TMEM41B, TMEM42, TMEM43, TMEM44, TMEM60, TMEM62, TMEM63B, TMEM64, TMEM68, TMEM69, TMEM79, TMEM80, TMEM87A, TMEM87B, TMEM88, TMEM91,
TMEM9B, TMF1, TMPO, TMPPE, TMSB10, TMSB15B, TMSB4X, TMT1A, TMUB2, TMX2, TMX2-CTNND1, TMX3, TNFAIP3, TNFAIP8, TNFAIP8L2-SCNM1, TNFRSF10A, TNFRSF10A-DT, TNFRSF10B, TNFRSF13B, TNFRSF13C, TNFRSF14, TNFRSF17, TNFRSF19, TNFRSF1B, TNFRSF4,
TNFRSF6B, TNFRSF8, TNFSF13B, TNFSF14, TNFSF4, TNFSF9, TNIK, TNIP1, TNIP3, TNK2, TNPO1, TNPO2, TNPO3, TNRC6B, TOB1, TOB2, TOE1, TOGARAM1, TOM1, TOMM20, TOMM20L, TOMM22, TOMM40, TOMM5, TOMM6,
TOMM7, TOMM70, TOP2B, TOP3A, TOP3B, TOPBP1, TOPORS, TOR1A, TOR1AIP1, TOR2A, TOR3A, TOR4A, TP53, TP53I13, TP53I3, TPCN1, TPD52, TPD52L2, TPGS1, TPI1, TPI1P2, TPK1, TPM4, TPMT, TPP1,
TPR, TPRA1, TPRKB, TPRN, TPT1, TPX2, TRA2A, TRA2B, TRADD, TRAF1, TRAF2, TRAF3, TRAF3IP2, TRAF3IP2-AS1, TRAF4, TRAF6, TRAF7, TRAK2, TRAM1, TRAPPC12, TRAPPC13, TRAPPC14, TRAPPC2, TRAPPC2B, TRAPPC3,
TRAPPC4, TRAPPC5, TRAPPC6B, TRAPPC8, TRERF1, TREX1, TRIAP1, TRIB1, TRIM13, TRIM14, TRIM23, TRIM25, TRIM28, TRIM33, TRIM35, TRIM37, TRIM38, TRIM4, TRIM41, TRIM46, TRIM5, TRIM52, TRIM59, TRIM61, TRIM65,
TRIM7, TRIM8, TRIO, TRIP11, TRIP12, TRIP4, TRIP6, TRIQK, TRIR, TRMO, TRMT1, TRMT10A, TRMT10C, TRMT11, TRMT112, TRMT2A, TRMT44, TRMT5, TRMT6, TRMT61A, TRMT61B, TRNAU1AP, TRNT1, TROAP, TRPC4AP,
TRPM7, TRPT1, TRPV2, TRPV3, TRRAP, TRUB2, TSACC, TSC22D1, TSC22D2, TSC22D4, TSEN15, TSEN2, TSEN34, TSFM, TSG101, TSGA10, TSLIG1, TSLIG3A, TSLIG3B, TSN, TSNAX, TSNAX-DISC1, TSPAN17, TSPAN31, TSPAN4,
TSPOAP1, TSPYL1, TSPYL2, TSPYL3, TSPYL4, TSR1, TSR2, TSSC4, TSSK3, TSSK6, TSTD1, TSTD2, TTC1, TTC14, TTC17, TTC19, TTC21A, TTC21B, TTC23, TTC27, TTC28-AS1, TTC31, TTC32, TTC33, TTC39C,
TTC4, TTC41P, TTC7A, TTC9, TTC9C, TTF2, TTI1, TTI2, TTK, TTLL12, TTLL3, TTLL5, TTPAL, TTYH1, TTYH2, TTYH3, TUBA1A, TUBA1B, TUBA1C, TUBB4B, TUBD1, TUBG1, TUBGCP2, TUBGCP3, TUBGCP6,
TUFM, TULP3, TUSC2, TUT1, TUT7, TVP23B, TWF2, TXLNA, TXLNB, TXN, TXN2, TXNDC11, TXNDC12, TXNDC15, TXNDC17, TXNDC9, TXNIP, TXNL1, TYK2, TYMP, TYMS, TYMSOS, TYSND1, TYW1, TYW3,
TYW5, U2AF2, U2SURP, UBA1, UBA52, UBA6, UBAC2, UBAC2-AS1, UBALD1, UBALD2, UBAP1, UBAP2, UBAP2L, UBB, UBC, UBE2A, UBE2B, UBE2C, UBE2D2, UBE2D3, UBE2D4, UBE2G1, UBE2G2, UBE2I, UBE2K,
UBE2L3, UBE2M, UBE2N, UBE2Q1, UBE2QL1, UBE2R2, UBE2S, UBE2V2, UBE2Z, UBE3D, UBE4A, UBFD1, UBL5, UBL7, UBLCP1, UBOX5, UBP1, UBQLN1, UBQLN4, UBR1, UBR2, UBR4, UBR5, UBTD1, UBTF,
UBXN1, UBXN2A, UBXN2B, UBXN4, UBXN7, UBXN8, UCHL3, UCHL5, UCKL1, UCP2, UEVLD, UFC1, UFL1, UFSP1, UFSP2, UGCG, UGDH, UGGT1, UGP2, UHRF2, UIMC1, ULK3, ULK4, UMODL1, UMPS,
UNC45A, UNC50, UNK, UPF2, UPF3A, UQCC1, UQCC2, UQCC3, UQCC5, UQCC6, UQCR11, UQCRC1, UQCRC2, UQCRH, UQCRQ, URB2, URGCP, URM1, UROS, USE1, USF1, USF2, USO1, USP1, USP12,
USP15, USP16, USP19, USP21, USP24, USP3, USP30, USP32, USP34, USP36, USP37, USP38, USP39, USP4, USP42, USP45, USP47, USP48, USP49, USP5, USP53, USP9X, USPL1, UTP11, UTP18,
UTP23, UTP25, UTP3, UTP4, UTS2B, UVRAG, UXS1, VAMP1, VAMP4, VAPA, VASP, VAV1, VCF1, VCP, VCPIP1, VCPKMT, VDAC1, VDAC2, VDAC3, VEGFA, VEZF1, VEZT, VHL, VIRMA, VKORC1,
VMA22, VMAC, VMP1, VPREB3, VPS13B, VPS13C, VPS18, VPS25, VPS26A, VPS26B, VPS26C, VPS28, VPS29, VPS33A, VPS35L, VPS36, VPS37A, VPS37C, VPS39, VPS45, VPS4B, VPS53, VPS72, VPS9D1, VRK2,
VSX2, VTA1, VTI1A, VTI1B, VTN, VTRNA1-1, VWA8, VWCE, WAC, WARS1, WARS2, WASF2, WASHC3, WASHC4, WASL, WBP1, WBP1L, WBP2, WBP2NL, WBP4, WDFY2, WDFY4, WDPCP, WDR1, WDR11,
WDR18, WDR24, WDR25, WDR27, WDR31, WDR33, WDR36, WDR4, WDR41, WDR43, WDR44, WDR47, WDR53, WDR54, WDR55, WDR5B, WDR6, WDR62, WDR74, WDR75, WDR81, WDR82, WDR83, WDR83OS, WDR87,
WDR89, WDR90, WDTC1, WFDC3, WIPI1, WIZ, WNK1, WNT1, WNT10A, WNT2B, WRAP53, WSB1, WSB2, WTAP, WWOX, WWP2, XAB2, XBP1, XIST, XKR7, XPC, XPNPEP3, XPO1, XPO4, XPO5,
XPOT, XRCC2, XRCC4, XRCC5, XRCC6, XRN1, XRN2, XRRA1, XTBD1, XXYLT1, XYLT2, YAE1, YARS1, YARS2, YBEY, YBX1, YBX3, YDJC, YEATS4, YIF1A, YIPF2, YIPF3, YJU2, YJU2B, YLPM1,
YME1L1, YOD1, YTHDC1, YTHDF2, YTHDF3, YWHAE, YWHAG, YWHAQ, YWHAZ, YY1AP1, ZACN, ZBED11, ZBED5, ZBED8L, ZBP1, ZBTB1, ZBTB10, ZBTB11, ZBTB17, ZBTB2, ZBTB21, ZBTB25, ZBTB3, ZBTB32, ZBTB35,
ZBTB37, ZBTB4, ZBTB40, ZBTB41, ZBTB43, ZBTB45, ZBTB5, ZBTB6, ZBTB7B, ZC2HC1A, ZC2HC1B, ZC3H10, ZC3H12D, ZC3H13, ZC3H14, ZC3H15, ZC3H3, ZC3H4, ZC3H6, ZC3H7A, ZC3H7B, ZC3H8, ZC3HAV1, ZC3HC1, ZCCHC10,
ZCCHC2, ZCCHC3, ZCCHC4, ZCCHC8, ZCCHC9, ZCWPW1, ZDHHC12, ZDHHC16, ZDHHC3, ZDHHC4, ZDHHC5, ZDHHC6, ZEB1, ZEB1-AS1, ZFAND2A, ZFAND2B, ZFAND3, ZFAND5, ZFAS1, ZFAT, ZFAT-AS1, ZFC3H1, ZFHX2, ZFP3, ZFP30,
ZFP36, ZFP36L1, ZFP36L2, ZFP62, ZFP64, ZFP69, ZFP69B, ZFP90, ZFP91, ZFP91-CNTF, ZFPL1, ZFR, ZFYVE26, ZFYVE27, ZGRF1, ZHX2, ZKSCAN2, ZKSCAN3, ZKSCAN5, ZMAT2, ZMAT3, ZMPSTE24, ZMYM1, ZMYM2, ZMYM5,
ZMYM6, ZMYND12, ZMYND8, ZNF10, ZNF101, ZNF114, ZNF121, ZNF132, ZNF138, ZNF140, ZNF142, ZNF143, ZNF146, ZNF148, ZNF182, ZNF184, ZNF195, ZNF2, ZNF200, ZNF202, ZNF207, ZNF212, ZNF219, ZNF23, ZNF234,
ZNF236, ZNF24, ZNF250, ZNF251, ZNF254, ZNF26, ZNF263, ZNF267, ZNF268, ZNF271P, ZNF274, ZNF276, ZNF282, ZNF292, ZNF296, ZNF3, ZNF302, ZNF304, ZNF321P, ZNF335, ZNF33A, ZNF33B, ZNF34, ZNF35, ZNF366,
ZNF367, ZNF37A, ZNF384, ZNF394, ZNF397, ZNF398, ZNF408, ZNF410, ZNF425, ZNF426, ZNF428, ZNF432, ZNF433, ZNF436, ZNF436-AS1, ZNF438, ZNF446, ZNF451, ZNF460, ZNF48, ZNF490, ZNF496, ZNF497, ZNF511, ZNF512B,
ZNF513, ZNF518A, ZNF524, ZNF527, ZNF543, ZNF546, ZNF547, ZNF548, ZNF552, ZNF554, ZNF555, ZNF561, ZNF565, ZNF573, ZNF574, ZNF575, ZNF576, ZNF579, ZNF580, ZNF581, ZNF583, ZNF584, ZNF587, ZNF589, ZNF592,
ZNF593, ZNF594, ZNF598, ZNF605, ZNF614, ZNF616, ZNF621, ZNF622, ZNF623, ZNF627, ZNF628, ZNF639, ZNF644, ZNF646, ZNF653, ZNF655, ZNF668, ZNF671, ZNF672, ZNF678, ZNF687, ZNF688, ZNF689, ZNF692, ZNF696,
ZNF70, ZNF706, ZNF721, ZNF724, ZNF740, ZNF747, ZNF749, ZNF76, ZNF763, ZNF764, ZNF767P, ZNF768, ZNF77, ZNF770, ZNF775, ZNF783, ZNF784, ZNF785, ZNF786, ZNF789, ZNF79, ZNF791, ZNF8, ZNF800, ZNF805,
ZNF827, ZNF830, ZNF837, ZNF839, ZNF843, ZNF846, ZNF875, ZNF92, ZNFX1, ZNHIT2, ZNHIT3, ZNHIT6, ZNRD2, ZNRF1, ZNRF2, ZPBP2, ZRANB2, ZRANB3, ZSCAN12, ZSCAN16, ZSCAN21, ZSCAN22, ZSCAN25, ZSCAN26, ZSCAN30,
ZSCAN31, ZSWIM1, ZSWIM3, ZSWIM4, ZSWIM7, ZSWIM8, ZW10, ZWILCH, ZYX, ZZEF1, ZZZ3

Gene list: NFATC1
nuclear factor of activated T-cells, cytoplasmic, calcineurin-dependent 1. The product of this gene is a component of the nuclear factor of activated T cells DNA-binding transcription complex. This complex consists of at least two components: a preexisting cytosolic component that translocates to the nucleus upon T cell receptor (TCR) stimulation, and an inducible nuclear component. Proteins belonging to this family of transcription factors play a central role in inducible gene transcription during immune response. The product of this gene is an inducible nuclear component. It functions as a major molecular target for the immunosuppressive drugs such as cyclosporin A. Multiple alternatively spliced transcript variants encoding distinct isoforms have been identified for this gene. Different isoforms of this protein may regulate inducible expression of different cytokine genes. [provided by RefSeq, Jul 2013] (NCBI Entrez Gene Database, 4772)
Link: http://www.ncbi.nlm.nih.gov/gene/4772
